Relations of Homo sapiens CCDC186 in curated interaction databases, through Pathway Commons

CCDC186 interacts with ARL5A (BioGRID) [PMID 35844135]; BAG3 (BioGRID) [PMID 23824909]; DCAF11 (BioGRID) [PMID 37689310]; DISC1 (IntAct) [PMID 31413325]; DRC3 (BioGRID) [PMID 33961781]; DUSP23 (IntAct/BioGRID) [PMID 21900206]; FBXO7 (BioGRID) [PMID 27503909]; FHIP2A (IntAct) [PMID 34882091]; H1-4 (IntAct/BioGRID) [PMID 30021884]; HERC2 (BioGRID) [PMID 25476789]; KRT27 (BioGRID) [PMID 33961781]; KRT38 (BioGRID) [PMID 33961781]; KRT40 (BioGRID) [PMID 33961781]; LAMTOR1 (BioGRID) [PMID 34079125]; NUP62 (BioGRID) [PMID 33961781]; PLEKHA5 (IntAct/BioGRID) [PMID 20936779]; PRNP (BioGRID) [PMID 36543142]; RAB27B (IntAct/BioGRID) [PMID 28514442, 33961781]; RABEP1 (BioGRID) [PMID 33961781]; RUNDC3A (IntAct/BioGRID) [PMID 28514442, 33961781]; SGK3 (BioGRID) [PMID 36736316]; SIKE1 (BioGRID) [PMID 33961781]; TEPSIN (BioGRID) [PMID 33961781]; TSNAXIP1 (IntAct/BioGRID) [PMID 28514442, 33961781]; VPS33B (BioGRID) [PMID 29778605].
CCDC186 interacts with WHAMMP3 (BioGRID) [PMID 33961781]; YES1 (IntAct/BioGRID) [PMID 28514442, 33961781].